Organism: Caenorhabditis elegans
Source: Alliance of Genome Resources curated wild-type expression

Genes expressed here (1):
- lin-29 (C2H2-type domain-containing protein;Zinc finger transcription factor lin-29): (Nematoda Life Stage, immunohistochemistry) PMID:9986728

Structure: B.alpp
post-embryonic cell of pedigree B.alpp, only present in males.
Identifier: WBbt:0007826
Parent terms: is a post-embryonic cell
